GOBP_INTRACELLULAR_ZINC_ION_HOMEOSTASIS
Homo sapiens, MSigDB 2026.2.Hs, GO biological process

intracellular zinc ion homeostasis

Exact source: GO:0006882

Members (33):
MT4, SLC1A1, MT1F, SLC39A7, MT1E, SLC39A4, SLC39A6, SLC30A5, ATP13A2, SLC39A8, TMEM163, MT1G, MT1M, SLC30A1, SLC39A13, TMC6, SLC30A9, SLC39A9, MT1HL1, SLC30A7, SLC30A8, SLC39A14, MT1H, MT2A, TMC8,
MT1DP, MT1B, MCOLN1, MT1A, SLC30A2, MT3, MT1X, SLC30A10
